ANP32A (Homo sapiens): relations recorded in MSigDB transcription factor motif sets

ANP32A has its expression controlled by AHR; CEBPA; FOXF2; GTF2A1; GTF2A2; GTF3A; LEF1; LMO2; MAZ; MTF1; MYOD1; NF1; NRF1; POU3F2; REPIN1; SP1; SPI1; SREBF1; TCF3; TFAP4; ZBTB18; ZEB1; ZIC3.